Set: pseudocoelom morphology variant WBPhenotype:0000949
Species: Caenorhabditis elegans
Database: WormEnrichr library Phenotypes WormBase 2018
Set type: genes associated with a phenotype

Genes (9):
cdr-1 vha-1 vha-13 ima-3 cdr-6 vha-4 vha-8 vha-5 cdr-4
